G130
Homo sapiens, Harmonizome dataset Klijn et al., Nat. Biotechnol., 2015 Cell Line Gene Expression Profiles

cell line derived from brain (Klijn et al., Nat. Biotechnol., 2015)

Set type: cell line
Association: gene-cell line associations by differential expression of gene across cell lines
Measurement: gene expression by RNA-seq

High expression (879):
BEGAIN, PCSK7, CNN1, TECPR2, BMERB1, MIR423, CCDC149, PRDX6, SYNC, LOC100506023, TEX28, ACTA2, SPOCD1, TAGLN, KANK2, NAV1, NIBAN1, PALLD, PTGFRN, DPH6-DT, AOPEP, GBP1, SAMTOR, PAFAH1B1, WASHC2A,
DDR2, PCDHGB7, POT1, FLRT1, LMOD1, NSRP1, CXXC5, SGCB, PPP1R12B, TPM4, SSC5D, STAC2, PCDHGB2, TMEM161B-DT, B3GNT9, PCNX2, PCDHGC3, ASB6, SPEG, PCDHGA10, DNAJB5, RAB23, DPH1, MAP3K4, ANKRD13C,
PCDHGA4, TNS1, PCDHGA9, PCDHGB1, PCDHGC5, PCDHGA3, PCDHGB3, PCDHGA1, TRIM45, STK17A, PCDHGA6, CALD1, PCDHGC4, PCDHGA5, PCDHGB6, ERCC6L2-AS1, CNTLN, MDGA1, PCDHGA2, TAB2, PCDHGA8, LRP12, LOC286437, PCDHGA7, NFIX,
SNX30, KLHL20, PCDHGB4, SCG5, TSGA13, PCDHGA12, GPR135, MTHFD1, GBP2, ZBTB4, PCDHGA11, SPECC1, MIR22, RABGAP1, SIPA1L1, PCDHGB5, CFL2, CACNA1H, LIX1L, NDEL1, TIGD6, FGF7P3, NFIC, SNTB2, LOC554249,
GLIPR2, DPYD, FMN1, RDH5, AKAP5, AP2A1, MLLT1, RNF115, ACTA1, ARPC5, ATP2B4, SNX12, VASN, NACC2, TBC1D25, MGRN1, ZNF497, DAPK3, TNC, PGRMC1, SPCS3, MYH11, COL6A2, BTBD9, NEXN-AS1,
ITGA7, FASTK, ENAH, CSRP1, TLN1, PDLIM7, RPS6KA2, ITGAE, PITPNM3, NEXN, DOK1, PIPOX, DCTN3, HAPSTR1, GORAB, ANGPT2, GLIS3, COL6A1, NCS1, TGFB1I1, EFR3A, ANKRD13C-DT, LOC100287049, ATXN1, ANKFY1,
FERMT2, TPSG1, EGLN3, FBXO32, ZNF213, HPD, IRF9, FZD1, FAM161B, NAT14, CCDC102B, GOLGA1, SRF, ZSWIM9, LBH, CDC42BPA, LOC399491, MIR22HG, EVI5L, BOC, BCL2L2, SEPTIN4, RAB11FIP3, ST7L, ERCC4,
TOR1B, SLX4, PRICKLE2, DIPK1A, SCARA3, DLG4, TPST1, BACE1-AS, ALDH1B1, CACNA1C, ZNF837, FTO, ZNF281, CHPF2, SMG6, TSC2, KCTD9, BACE1, PSRC1, MYL9, PLXNA2, SH3BGRL, RHOBTB3, DYNC2I1, GOPC,
TRAPPC3, MOV10, PLPP1, RNF11, PNMA1, MIR632, LRRC8A, RGL1, SPIN1, CALU, ERFE, LPP, TMSB4X, KIF26B, CROT, ZBTB47, XPR1, VAMP2, CNTNAP1, OLFM2, UBR1, PDLIM5, PPP1R12A, TNFSF4, OVCA2,
RRAGB, SNX7, PDE4DIP, CCDC136, ARHGAP11A, STAT4, CREB3, AFF4, ITGA5, ARMCX3-AS1, IER5L, FAM120C, MFAP4, VLDLR, FLCN, IRAG1, LOC145694, INKA2, SNX18, IFT43, TMTC2, TBC1D19, HIF1A, ARHGAP31, THBS3,
KIFAP3, TUBGCP5, PABIR1, CLU, B4GALT1, LOC100287837, SNX32, NOTCH2, NCBP3, ENOX2, COL1A1, TMEM158, SNX9, ATP10D, GARIN1A, RPL26L1, PKD1, FHL1, TAOK1, VCL, BPGM, TAOK2, PPIC, MRC2, ADCY9,
LSS, RUSC2, AGA, VCAN, ACTN1, GOSR1, FLYWCH1, FKTN, NBPF8, RIT1, CYB5D2, SIPA1L2, MAN1A2, RMDN3, NFATC4, ATP6V0E1, ARHGEF17, MTSS2, MAP1A, CPT1C, AHDC1, DYNC1LI2, CDC37L1, LDLR, A1BG-AS1,
SMC5, CEND1, LRRC17, FLNA, KRABD2, AQP1, KCTD12, ZFX, TFE3, DIXDC1, FMR1-AS1, CLIP3, INAFM1, CAMK2D, NBPF1, UBE3C, IFT74, ANK1, TTLL11, SORT1, TSC22D1-AS1, NFIB, CACNB4, ZZEF1, OTULINL,
HSPB6, ZNF500, LAMB2, NLRC5, INCA1, SHOX2, NPR3, MYLIP, UPRT, MYLK, SLC25A25, ZBTB18, EOGT, HIF1A-AS2, ELAC2, RALGAPA2, NBPF11, TPM1, NUP62, SSX2IP, LOC100652768, GCNT1, GPATCH2L, PGF, CTSO,
AASS, PHTF2, AGPAT4, MAPK7, MAP7D1, WASHC2C, NME7, LOC642852, PPP1R12C, HHIPL2, SEC24D, ACSL4, DHRS4, AGL, LOC646471, SETD7, PAM, WDR25, MXRA7, OCRL, ACVR2A, IRF2BPL, ZBTB20, ACOT2, LOXL3,
KLHL10, CRTC1, SH3PXD2B, ZNF18, SMU1, VPS18, CENPP, FYN, SLC71A3P, RSU1, USP9X, DNAL1, COL18A1, MIDN, DOLK, OPN1SW, FGFRL1, PRAF2, PLD2, MBNL1-AS1, SPHK1, CIZ1, BRMS1L, GALNT11, ZSWIM4,
ULK2, RTL8B, LNX1, PARN, CLIC4, UBAP1, FKRP, KIDINS220, MINAR1, CAMTA2, ZNF770, NUP188, MATCAP2, BBS12, COQ4, MN1, CRIP2, NPIPA1, NEK9, H2AC6, LOC100129033, PEAK1, FKBP15, PURB, UBE2S,
MR1, DCUN1D4, HECTD2, MAN1C1, RC3H2, SUGP2, LARGE1, LINC01278, SMARCA2, SMAD1, HAS3, ARHGAP44, STXBP3, MIR4741, BLZF1, ZNF862, TNFRSF12A, PEA15, CNIH3, RAB31, GOLGA2, SYNM, SLC13A4, HIVEP2, SLC22A23,
LOC100130331, ALDH9A1, ARL2BP, APLN, ZNF503, DIP2C, FAM87B, SYT11, TCEAL1, CKMT2-AS1, NBPF12, RRAGC, TGFB3, TSPAN7, GNS, CREBBP, MX1, SLC30A7, HLA-F, PJA2, CYB561D1, TSPAN15, ZNF436, TIPARP-AS1, GPAM,
TMEM65, RIN3, IFI6, ZNF608, PIP5K1C, LOC100128361, FBXL5, FAM234A, SPATA1, CIC, TTYH1, LSMEM1, TSTD3P, WDR47, AZIN2, CRAT, HERC2, CYP51A1-AS1, ARID5B, NHSL1-AS1, CRK, SBSPON, ASAP3, KIAA0753, SCG2,
HMGXB3, EHD2, KIAA0513, TULP3, PGRMC2, CCDC107, GNA11, ITGA10, CHIC1, CSF1, SEC23A, RAB2B, VPS53, CENPL, MIR637, LRP10, CPM, LOC100128288, LOX, TSHZ1, UBR7, IGFBP3, CENPF, H4C8, PIN4P1,
TCEAL4, ZER1, LOC730183, NID2, FGF2, MRTFB, IFT38, KIF1C, PODNL1, KLHL13, ZBTB8A, TP53BP1, PIK3R1, ARHGAP35, ZNF282, OTUD7B, ZEB1, ATP1B1, GLIDR, CBR3, PLPPR2, YWHAH, RTL8C, CEP89, NT5E,
FBXL16, JKAMP, HSD17B6, CKB, STK38L, FBN1, IPPK, MIR4639, OXCT1, PLP2, SLC9A6, DYRK3, RPS6KA3, AHNAK2, WDR13, ZNF436-AS1, MFGE8, ANK2, PHF2, RABEP1, H2BC17, ERCC6L2, ARL4D, PBX1, CGNL1,
NDUFB2-AS1, UBC, ID3, NUDT6, ESYT2, PLEKHA4, MAP1B, NIM1K, MIA3, NXN, RALGPS2, TMEM50A, DUSP1, MEGF8, GINM1, LOC100505991, RBPMS, DNAAF8, L3MBTL3, LAGE3P1, AHRR, RGP1, KIAA0586, ARMCX3, ZNF580,
JUN, FUBP3, ADGRA2, MEIS2, TRIM9, BBOF1, IFRD1, TTC3P1, EFNB2, LOC100287944, CSNK1A1, SULF2, NABP1, HLA-C, PRKAG2, GNPDA2, FZD7, RNF20, SLC25A51, TCTA, MINK1, UST, TOR1A, ZSWIM7, TSTD2,
RFTN1, ZFYVE1, IL17RD, CD101, HDAC6, FTCD, SMARCA1, AQR, PRKAB2, KIF1B, SCN1B, EPHX1, SMPD1, EIF4G3, SV2A, FSIP1, REEP1, IFT140, LRRN4CL, TCAF1, MAN2B2, SOCS2, ABL1, LINC02693, MPRIP,
FRAS1, DYNLT3, INAFM2, SLC35D1, H2AC15, SUPT6H, RMDN2, GNG13, RHOC, GBP3, TOM1L2, PCDHB9, DSTN, MCRIP1, KIRREL1, DUSP2, PITPNA, IFI27L2, SMARCD3, MAPKAP1, CYLD, ABHD17A, LOC731605, NNT-AS1, ST6GALNAC6,
CAMSAP2, ERF, TRIP11, ARL10, MIR3655, RASSF3, PAXIP1-AS2, PRIM2, ZNF865, TBC1D13, SCML1, RAB27B, KTN1, ALOX12, NRSN2, HECTD1, ATOSB, TAF13, WDR31, PCNX1, RRAGA, CRTC3, DHX29, STON2, TMEM8B,
HOMER2, TUBB2A, SYNE1, C1R, LRIG2, GRAMD2B, SLC9A5, HLA-B, ATP8B2, RPA1, PAPPA, PGM2L1, METTL22, ZBTB45, NCAPG2, ROM1, BBS2, PSMB9, PTPN21, GAPVD1, SLC41A1, COLGALT2, RO60, PRMT2, SPIRE1,
EGF, VAMP4, CMTM1, DBT, GGN, USP22, LAMC1, PDPK1, ZNF174, CYTH2, HIPK1, LRSAM1, FLOT1, CDC42BPB, ZNF777, SCD5, TTLL7, GARIN5A, PDE8B, INSIG1, MAP3K10, ASH1L-AS1, ERCC2, SLC30A4, ANKRD50,
ATG2B, CPD, TEX22, C2, PPARD, CDC42EP3, MTAP, MMP14, SAMD9L, FMC1, ASH1L, WDR1, ZNF329, PAQR6, TRIM46, MOSPD2, MID1, KRABD3, SPOP, NUP214, IL4I1, TENT5B, SLC9A3, DLGAP4, MALT1,
OGDH, CEP126, FLT3LG, SS18, RECK, FSTL1, ATG9A, DDX24, GPR161, GPR176, CHM, LGR4, GFPT2, ZNF286B, NAGK, DNAH5, ZNF274, C9orf40, PELI2, LIMS2, CD99L2, ZNF532, CDK20, GLIPR1, IL11,
H2AC7, CREB3L1, STOML1, LOC100288842, MAPKBP1, STON1, C15orf62, LRP1, DCBLD1, ZBTB25, ZBTB7B, NRP1, MYO5A, BAG5, NEK6, ARRDC4, RALGAPA1, ZFYVE26, KMT2C, TMED8, PLXND1, MYO1C, BTN2A3P, MNT, RTCA-AS1,
TPGS2, LILRB3, SLC25A29, STON1-GTF2A1L, MEF2A, MRFAP1, SEC22B, HYCC1, NPIPA3, HEATR5A, ARHGEF40, MTCL1, HABP4, GREP1, ZSCAN22, FOCAD, CENPBD2P, TK2, ADAT1, HIC1, MEIS3, POU6F1, NBPF10, TTC39B, COPS3,
SAMHD1, THBS1, SCAF1, IQGAP3, GLOD4, FXR2, NDE1, ZNF132, STAT5B, NUB1, PTCH2, ARL6IP1, PER1, WFIKKN1, ZCCHC24, ZNF271P, CCDC6, IL4R, CASP3, H2AC11, HCCS, TAP1, HERC3, RNF24, RBFOX2,
COL5A3, SSPN, H1-2, ABHD5

Low expression (701):
NIF3L1, LOC389906, HDAC11, KCNMB3, SLC29A1, PPIE, POLR2H, LOC646778, CATIP, PPP1CC, HYLS1, TMEM223, AOX2P, CUL9, ZC3H15, BMP8B, MAP4K2, FUT4, SERP1, STT3B, ARRB1, NUDT13, PRKX, ALG8, RAD9A,
NUDT7, H2AC13, MRPL49, CNOT10, PTCHD3P1, AZI2, SLC45A4, SLCO4A1, CNBP, FAM241A, IQSEC1, AGBL2, SFMBT1, SLCO4A1-AS1, PPP3CA, PPFIBP2, POLB, UBP1, CMC1, C11ORF48, MIR1204, SMUG1, TRMT10C, SLC44A1, PRKCD,
MIR1244-1, MCF2L2, PLAGL2, TMEM41A, ZC3H8, EEF1G, CLASP2, ZNF695, TMX2, MRPS5, EIF3B, BIK, GXYLT1, HSPD1, TMCC3, SNU13, NAXD, MAP3K1, FAM217B, PRR5, PRELID3B, PA2G4, GCLC, ARL5A, OTUB1,
CLNS1A, ESRRA, HMBS, B4GALT6, VRK2, SUMO1, PTPMT1, RMP64, SLC5A4, EIF2A, RPS3, POLR1B, TMC6, DNAH14, ALG1L1P, ACTR3C, ZBTB11, FOXN2, RINL, LOC400590, NACA, SNX10, MRPL48, IMMT, FANCF,
CHCHD2, CDV3, GPN1, LOC401068, MRPL21, NOA1, FABP5, PRR5-ARHGAP8, DYNC1LI1, SRSF9, MRPL30, ABHD1, NPIPB4, SNORA9, C2orf15, ZNF195, FAU, MAIP1, SNORD36C, USP42, PREB, DGKE, PTER, CIMAP2, TTLL4,
SLA2, EMILIN3, TMEM40, RPIA, SNORD15A, RP9, TMEM109, GET4, STK40, PPP2R2D, GATC, RPL32, PSMD13, RPN1, CNOT11, SLC29A3, U2SURP, RRP7BP, NAALAD2, NIFK-AS1, GTF3C2, RAP2B, CLP1, PAK1, TIMM10,
HPS3, SSH3, MED28, GRID2IP, SLC37A1, R3HCC1L, STYK1, HMGA1, TMEM120B, SNORD14C, STKLD1, ZFAND4, PTGDR2, PCBP2, LGALS8, KCMF1, ATIC, MRPS9, DIABLO, NOP14-AS1, EIF3F, TTLL12, EIF2AK1, DOC2A, DDX31,
PNPT1, SYNGR2, RCE1, CCT4, UBAC2-AS1, MKNK1, RRP7A, INTU, TMEM179B, MTIF2, MIS18BP1, VPS51, SF3B2, RAB11FIP1, RPS24, AP3M1, MRPL12, F11R, METTL21A, DOCK9, RASSF7, WDR43, PTGES3, UBXN1, C10orf95,
PRPF19, C10orf95-AS1, PDCD6IP, MRI1, RPS21, EIF4EBP2, TKFC, HTATIP2, RPL7A, PIWIL4, KHK, FAM86JP, C19orf48P, SSRP1, STIP1, EIF2B5, NMD3, TRUB1, NUP210, OLA1, ALG3, BRAP, RPL31, MRPL3, SUDS3,
FBXO45, LRPPRC, DDB1, MPHOSPH10, PLCG2, MALSU1, KLHL31, ZBTB39, POLR1D, CUTALP, PVT1, FAHD2B, PTP4A3, TYW5, CHD7, PRKRA, TRPT1, METTL5, SLC35F2, MT-TP, TRMT44, MACROD2, NCK2, RPL24, TPD52,
RPLP2, LOC100506286, MIR3654, MAPK15, LINC03124, RPS6KB2, BRI3BP, RPL37, SLBP, MRPL11, PKP4, TRMT112, UBB, SNORD15B, LOC692247, PPP6R3, MED27, LPIN3, LYPLA1, TARBP2, RASGRF1, SMCO4, EIF4B, RNF32-DT, UMPS,
TFAM, PRKAR1B, MTX2, LOC642441, DENND1B, EHHADH-AS1, MEN1, EBPL, MSL2, BRMS1, KANSL1L, CCDC73, DIPK2A, AEN, LINC00987, COA4, SART3, ACP1, CHKA, MYG1, CACNA1I, ABCG5, ARAP2, REXO4, ARL6IP4,
WAPL, NDC1, RPS19BP1, EIPR1, RRM2, SFXN4, PNO1, SNHG6, IMP4, PSMA1, GTF3C5, ATP6V1C2, STK26, RPL29, LMNTD2, WBP11, SF3B1, C21orf91-OT1, PRDM11, CUL3, ZNF639, MIX23, SENP5, GOT1, SLC30A6,
NCBP2, CRKL, ICA1, GPR160, BAIAP2L1, RPS8, SNRPA1, PSMD5, CIAO1, GRSF1, SNRPA, PAK2, GTF3C2-AS1, SRSF7, NDUFA3, INTS15, RNF149, MAP2K6, ZCCHC8, ECE2, SPOPL, EHHADH, PGAP2, CCT7, LYAR,
SAC3D1, SSR3, SLC67A2, HIP1R, THAP12, CNOT3, AACS, MRPL47, WDR12, COX5B, TEX19, AHCY, RMND5A, DNAAF5, DEPDC4, RHOF, BTBD8, SH3BP1, CHRNA3, DDX55, SUCLG1, STAB2, ATP5MG, MRPL16, DNAJC6,
NAT10, SNHG1, ZNRD2, PMS2CL, BLM, IPMK, SNHG15, GGCT, USP39, CENPA, CDCA5, RAPGEF5, TGIF2-RAB5IF, TAF10, TICRR, TOMM22, FASTKD2, PIGU, MAST1, GFM1, PHB2, SMARCD2, H2BC13, ATP5MC3, ANKRD39,
NOP58, SPAST, TIAL1, NPR2, LSMEM2, ICMT-DT, CCDC122, MAK, SAAL1, OGFRP1, CTSH, SPRING1, PSMA2, RAN, PPP3CA-DT, ARL5B, PMEL, PDE4C, PGAM5, CWC22, COX7A2L, TCF20, FGD5, BAZ2A, ACKR2,
SPR, HDDC3, SINHCAF, LINC01134, RNF125, SNORA50C, RCHY1, PSMG3, TALDO1, MAPKAPK5, TRABD, SBNO1, TMC5, MEI1, NET1, SENP2, TEX30, MYOM1, BANF1, HERPUD2, SERPINB1, ARPC3, ACY1, TMPPE, RPS13,
SLC25A36, PLEKHH1, SNORD14A, ANKEF1, NARS2, LOC100287042, POLL, ACTRT3, PIK3C2B, CFAP57, ANKAR, WDSUB1, NR2C1, CDK8, NFE2L3, SLC37A4, RPS27A, STAT6, BCL2L11, HMGA1P4, RBP5, NANOS1, ACVR2B, MARS2, PLS1,
RPL35A, CEBPZ, SEMA4D, PARP8, EIF5B, SSB, DDX18, TIMM23, SEC11C, CHRNA5, EIF3IP1, DNAJC14, ST6GAL1, MYCBP, TSLIG2, PARL, RNF10, RB1, CWF19L1, NUCLEOLIN, FBXL22, CFAP68, AAAS, MCMDC2, RPL23A,
PPAT, MRPS2, NIT2, EIF1AD, SMNDC1, NELFA, PCBP1, SEMA4G, PPIL3, NIFK, DDX51, XPO1, SELENOH, PPHLN1, FERMT3, MRPL35, FBXO7, APRT, PAICS, TAF4, NBEAL2, ORC4, RIOX1, GJA9-MYCBP, MOB2,
C21orf91, UQCC6, SNRPF, SLC44A4, ODF2L, ZNF511, TBC1D22A, EDF1, RFC5, EI24, PROSER2-AS1, PTMA, GORASP2, PRKCZ, SLC25A24, RFTN2, HHEX, EIF3M, NACA2, EXOSC1, H2AJ, SLC5A6, PIK3CA, RPS7, WDR5,
ENO4, SNORD89, SH3TC1, RPL37A, PDHX, EHBP1L1, TPRKB, KICS2, VAMP8, NPC1L1, POLR3A, TFAP2A, TGFBR3, SNRNP27, TUSC2, NDUFV1, UQCC3, KLF11, EIF3L, COX19, NDUFAF7, PIM3, TMEM258, MLH1, ANKRD13D,
EIF2B1, INTS4, RAP1GAP2, RPL14, NCBP2AS2, MRTO4, GLUD1, LOC100508408, UPF2, ENTPD3, CDRT4, RPL4, N4BP3, STK16, RPL38, ARID3A, MYNN, AFTPH, TSFM, FAM174C, MRPS22, IMP3, HSPE1, ZNF488, COLEC11,
FGD6, UNC50, RNASEH2C, ABHD14A-ACY1, CHORDC1, DLG3, NFATC1, CNNM3, CMTM6, SEC62, BICDL1, LSM2, BCCIP, FDXR, TSNARE1, HSPE1-MOB4, LSM3, MYRF, CEBPZOS, SGK3, CMBL, EMSY, ATG13, MYO1G, MUC4,
CHCHD1, ZSCAN2, FAM53A, MYC, MYO1D, MIR1244-2, LGALS8-AS1, NAALADL1, PRODH, MIR4426, LIMD1-AS1, TPM3P9, CDH26, NT5C3A, CD55, CTR9, MRPL46, TGS1, PDCD10, KASH5, PPP2R1B, KCNQ4, PPP1CA, WDR75, MYO6,
SPPL3, SMYD5, EMG1, NPM3, LARP4, LACC1, COPS7B, HCG11, LOC285074, NDUFS3, PDCD6, AP1S3, RBIS, SLC24A1, ABHD10, PCBD1, PPM1G, TMEM68, MTFP1, SULT1A1, RPL11, RSRC2, PROSER1, ARMC7, ADSL,
SLC39A4, TMEM216, TMEM141, WDR74, MUC3B, CWC15, RBAK, SNRPD3, CLCN2, TOPBP1, C2orf72, ZNF12, RRS1, NOLC1, GCGR, TMEM144, TBX10, STN1, FBRSL1, COPZ1, ATP5ME, TIMCC, RIMKLA, CD302, MKNK1-AS1,
TMEM126B
